positive regulation of chromatin silencing (GO:0031937)
Drosophila melanogaster, FlyEnrichr library GO Biological Process 2018

Set type: genes annotated to a Gene Ontology biological process

Genes (22):
- BubR1 (Bub1-related kinase)
- cid (centromere identifier)
- CoRest (CoRest)
- Cp190 (Centrosomal protein 190kD)
- egg (eggless)
- Elba1 (Early boundary activity 1)
- Elba3 (Early boundary activity 3)
- HP1c (Heterochromatin Protein 1c)
- HP1e (Heterochromatin Protein 1e)
- Ibf1 (Insulator binding factor 1)
- Ibf2 (Insulator binding factor 2)
- Kdm3 (Lysine demethylase 3)
- Panx (Panoramix)
- piwi (P-element induced wimpy testis)
- scny (scrawny)
- Sirt6 (Sirtuin 6)
- Su(var)205 (Suppressor of variegation 205)
- Su(var)3-3 (Suppressor of variegation 3-3)
- Su(var)3-7 (Suppressor of variegation 3-7)
- Trl (Trithorax-like)
- wde (windei)
- z (zeste)
